GO term: myo-inositol:proton symporter activity
Species: Aspergillus nidulans FGSC A4
Database: Gene Ontology annotations
Description: Enables the transfer of a solute or solutes from one side of a membrane to the other according to the reaction: myo-inositol(out) + H+(out) = myo-inositol(in) + H+(in).
Identifier: GO:0005366
Synonyms: myo-inositol:hydrogen symporter activity
Parent terms: is a myo-inositol transmembrane transporter activity; is a solute:proton symporter activity
Aspect: molecular function
Evidence codes: IBA biological aspect of ancestor

Genes annotated directly: enables, IBA (4):
- ANIA_10692 (uncharacterized protein)
- ANIA_02465 (uncharacterized protein)
- ANIA_08912 (uncharacterized protein)
- ANIA_04316 (putative MFS myo-inositol transporter)
